Organism: Homo sapiens
Source: miEAA, miRWalk Pathways mature

microRNAs (128):
- hsa-miR-483-5p
- hsa-miR-192-5p
- hsa-miR-24-2-5p
- hsa-miR-1296-5p
- hsa-miR-331-3p
- hsa-miR-124-3p
- hsa-miR-193b-3p
- hsa-miR-132-3p
- hsa-miR-423-3p
- hsa-let-7b-5p
- hsa-miR-150-5p
- hsa-miR-16-5p
- hsa-miR-34a-5p
- hsa-miR-93-5p
- hsa-miR-203a-3p
- hsa-let-7c-5p
- hsa-miR-324-5p
- hsa-miR-128-3p
- hsa-miR-141-3p
- hsa-miR-219a-5p
- hsa-miR-137-3p
- hsa-miR-204-5p
- hsa-miR-423-5p
- hsa-miR-769-5p
- hsa-miR-877-5p
- hsa-miR-335-5p
- hsa-miR-186-5p
- hsa-miR-194-5p
- hsa-miR-143-3p
- hsa-miR-140-5p
- hsa-let-7a-5p
- hsa-miR-99a-5p
- hsa-miR-7-5p
- hsa-miR-424-5p
- hsa-miR-744-5p
- hsa-miR-17-3p
- hsa-miR-374a-5p
- hsa-miR-484
- hsa-miR-181d-5p
- hsa-miR-148b-3p
- hsa-miR-20a-5p
- hsa-miR-126-3p
- hsa-miR-181c-5p
- hsa-miR-196b-5p
- hsa-miR-26b-5p
- hsa-miR-19b-3p
- hsa-miR-130b-5p
- hsa-miR-622
- hsa-miR-940
- hsa-miR-30e-5p
- hsa-miR-30a-3p
- hsa-miR-21-5p
- hsa-miR-429
- hsa-miR-1301-3p
- hsa-miR-221-3p
- hsa-miR-935
- hsa-miR-29c-3p
- hsa-miR-25-3p
- hsa-let-7g-5p
- hsa-miR-378a-3p
- hsa-miR-185-5p
- hsa-let-7e-5p
- hsa-miR-101-3p
- hsa-miR-1-3p
- hsa-miR-199a-3p
- hsa-miR-200a-3p
- hsa-miR-28-5p
- hsa-miR-766-3p
- hsa-miR-1226-3p
- hsa-miR-320b
- hsa-miR-200c-3p
- hsa-miR-142-3p
- hsa-miR-33b-5p
- hsa-miR-15b-5p
- hsa-miR-92a-3p
- hsa-miR-615-3p
- hsa-miR-98-5p
- hsa-miR-23b-3p
- hsa-miR-31-5p
- hsa-miR-181b-5p
- hsa-miR-214-3p
- hsa-let-7e
- hsa-miR-92b-3p
- hsa-miR-324-3p
- hsa-miR-199a-5p
- hsa-miR-365a-3p
- hsa-miR-497-5p
- hsa-miR-217-5p
- hsa-miR-100-5p
- hsa-miR-93-3p
- hsa-miR-15a-5p
- hsa-miR-197-3p
- hsa-miR-532-3p
- hsa-miR-10a-5p
- hsa-miR-375-3p
- hsa-miR-30a-5p
- hsa-miR-222-3p
- hsa-miR-181a-5p
- hsa-mir-31
- hsa-miR-30d-5p
- hsa-miR-155-5p
- hsa-miR-146b-5p
- hsa-miR-149-5p
- hsa-miR-27b-3p
- hsa-miR-96-5p
- hsa-miR-182-5p
- hsa-miR-320a-3p
- hsa-miR-9-5p
- hsa-miR-200b-3p
- hsa-miR-488-3p
- hsa-miR-103a-3p
- hsa-miR-17-5p
- hsa-miR-30c-5p
- hsa-miR-125b-5p
- hsa-miR-145-5p
- hsa-miR-34b-5p
- hsa-miR-877-3p
- hsa-miR-425-5p
- hsa-miR-505-3p
- hsa-miR-22-3p
- hsa-miR-374b-5p
- hsa-miR-215-5p
- hsa-miR-18a-3p
- hsa-miR-26a-5p
- hsa-let-7d-5p
- hsa-miR-122-5p
- hsa-miR-24-3p
- hsa-miR-598-3p

microRNA set: hsa04916 Melanogenesis
